Organism: Caenorhabditis elegans
Source: WormEnrichr library Coexpression Predicted GO Biological Process 2018
Set type: genes predicted for the term from their co-expression with genes already linked to it

Genes (141):
- aat-3 (Large neutral amino acids transporter small subunit 1)
- ain-2 (ALG-1)
- alg-2 (Protein argonaute-1)
- amx-1 (Lysine-specific histone demethylase 1B homolog)
- ani-1 (Anillin-like protein 1)
- arr-1 (Beta-arrestin arr-1)
- asd-1 (RRM domain-containing protein)
- atg-2 (Autophagy-related protein 2)
- bet-1 (Bromodomain-containing protein bet-1)
- bra-1 (MYND-type domain-containing protein)
- cam-1 (Tyrosine-protein kinase receptor cam-1)
- capg-1 (Condensin complex subunit capg-1)
- cav-1 (Caveolin;Caveolin-1)
- cbp-1 (Protein cbp-1)
- ccr-4 (poly(A)-specific ribonuclease)
- cdc-14 (Tyrosine-protein phosphatase cdc-14)
- cdc-25.2 (M-phase inducer phosphatase;M-phase inducer phosphatase cdc-25.2)
- cdh-4 (Cadherin-4)
- cdk-4 (Cyclin-dependent kinase 4 homolog)
- cdl-1 (Histone RNA hairpin-binding protein)
- cdt-1 (CDT1 Geminin-binding domain-containing protein)
- cec-4 (Chromo domain-containing protein cec-4)
- ced-11 (Protein ced-11)
- ced-9 (Apoptosis regulator ced-9)
- ceh-20 (Homeobox protein ceh-20)
- ceh-36 (Homeobox protein ceh-36)
- cfz-2 (Frizzled-2)
- chd-3 (Chromodomain-helicase-DNA-binding protein 3 homolog)
- cht-1 (putative endochitinase)
- cls-3 (Protein CLASP-3)
- cnt-2 (Arf-GAP with ANK repeat and PH domain-containing protein cnt-2)
- coh-1 (Rad21/Rec8-like protein C-terminal eukaryotic domain-containing protein;Rad21_Rec8 domain-containing protein)
- crb-1 (uncharacterized protein)
- cya-1 (G2/mitotic-specific cyclin-A1)
- cyd-1 (G1/S-specific cyclin-D)
- cyk-4 (Rac GTPase-activating protein 1)
- dcp-66 (Transcription factor dcp-66)
- dgn-1 (Dystroglycan 1)
- dhhc-1 (Palmitoyltransferase)
- div-1 (DNA polymerase alpha subunit B)
- dlg-1 (Disks large homolog 1)
- dpy-22 (Mediator of RNA polymerase II transcription subunit 12)
- dpy-26 (Condensin complex subunit dpy-26)
- dpy-27 (Chromosome condensation protein dpy-27)
- dpy-28 (Condensin complex subunit 1)
- dsh-2 (DiSHevelled related)
- ebax-1 (SWIM-type domain-containing protein)
- efn-4 (Ephrin-4)
- egl-27 (Egg-laying defective protein 27;GATA-type domain-containing protein)
- elks-1 (ELKS/RAB6-interacting/CAST family member 2)
- elt-1 (GATA-type domain-containing protein;Transcription factor elt-1)
- emb-5 (Suppressor of Ty 6 homolog)
- epg-2 (Ectopic P granules protein 2)
- epg-7 (Autophagy-related protein 11 C-terminal domain-containing protein)
- eya-1 (Protein phosphatase eya-1)
- F33H2.3 (Acidic leucine-rich nuclear phosphoprotein 32-related protein 1)
- fox-1 (Sex determination protein fox-1)
- gei-4 (BZIP domain-containing protein)
- gex-2 (Cytoplasmic FMR1-interacting protein homolog)
- gfi-3 (Protein gfi-3)
- git-1 (Arf-GAP domain-containing protein)
- ham-3 (SWI/SNF chromatin-remodeling accessory subunit 1)
- hcp-6 (Condensin-2 complex subunit hcp-6)
- hel-1 (Spliceosome RNA helicase DDX39B homolog)
- hid-1 (Protein HID1)
- his-72 (Histone H3.3 type 2)
- hlh-2 (Helix-loop-helix protein hlh-2)
- hmg-1.2 (High mobility group protein 1.2)
- hrpa-1 (Heterogeneous nuclear ribonucleoprotein A1)
- jmjd-2 (Lysine-specific demethylase 4)
- K11G12.6 (Lipase maturation factor)
- kle-2 (Condensin-2 complex subunit kle-2)
- lam-2 (Laminin-like protein lam-2)
- ldb-1 (LIM domain-binding protein 1;LIM interaction domain-containing protein)
- let-418 (Protein let-418)
- let-526 (ARID domain-containing protein)
- lgg-1 (Protein lgg-1)
- lin-15B (Protein lin-15B)
- lin-53 (putative histone-binding protein lin-53)
- lin-66 (GATA-type domain-containing protein)
- lsy-2 (Zinc finger protein lsy-2)
- mab-20 (Semaphorin-2A)
- magi-1 (Guanylate kinase;Membrane-associated guanylate kinase, WW and PDZ domain-containing protein 2;PDZ domain-containing protein)
- mcd-1 (Modifier of cell death)
- mcm-7 (DNA replication licensing factor MCM7)
- mec-8 (RRM domain-containing protein)
- mep-1 (MOG interacting and ectopic P-granules protein 1)
- mig-14 (Protein wntless homolog)
- mis-12 (uncharacterized protein)
- mtm-3 (Phosphatidylinositol-3,5-bisphosphate 3-phosphatase MTMR3)
- myrf-2 (Myelin regulatory factor homolog 2, N-terminal)
- nono-1 (NOPS domain-containing protein;RRM domain-containing protein)
- nrde-3 (Nuclear RNAi defective-3 protein)
- nsy-1 (Mitogen-activated protein kinase kinase kinase nsy-1;mitogen-activated protein kinase kinase kinase)
- pat-3 (Integrin beta pat-3)
- pbrm-1 (Bromo domain-containing protein;HMG box domain-containing protein)
- pcn-1 (Proliferating cell nuclear antigen)
- phf-10 (PHD finger protein 10;PHD-type domain-containing protein)
- pix-1 (SH3 domain-containing protein)
- pkn-1 (protein kinase C)
- pola-1 (DNA polymerase)
- pop-1 (Protein pop-1)
- rsp-2 (putative splicing factor, arginine/serine-rich 2)
- sam-10 (Single-stranded DNA-binding protein homolog sam-10)
- sax-3 (Protein sax-3)
- sdc-1 (C2H2-type domain-containing protein;Zinc finger protein sdc-1)
- sdc-3 (Zinc finger protein sdc-3)
- sdn-1 (Syndecan;putative syndecan)
- set-1 (Histone-lysine N-methyltransferase set-1;SET domain-containing protein)
- set-16 (PHD-type domain-containing protein)
- set-26 (Histone-lysine N-methyltransferase set-26)
- sex-1 (Steroid hormone receptor family member cnr14)
- sli-1 (E3 ubiquitin-protein ligase CBL)
- sop-2 (Polycomb protein sop-2;SAM domain-containing protein)
- sor-1 (Sop-2-related protein 1)
- spat-3 (E3 ubiquitin-protein ligase RING2 homolog spat-3)
- spc-1 (Spectrin alpha chain)
- spr-3 (Suppressor of presenilin protein 3)
- src-1 (Tyrosine protein-kinase src-1)
- sup-26 (RRM domain-containing protein)
- sur-2 (Mediator of RNA polymerase II transcription subunit 23)
- swan-1 (WD_REPEATS_REGION domain-containing protein)
- swsn-1 (SANT domain-containing protein;SWI/SNF complex subunit SMARCC2;SWIRM-assoc_1 domain-containing protein)
- syd-2 (Liprin-alpha)
- sys-1 (Beta-catenin homolog sys-1)
- tam-1 (RING-type domain-containing protein)
- tba-1 (Tubulin alpha chain)
- ten-1 (EGF-like domain-containing protein;Teneurin-1;Tox-GHH domain-containing protein)
- tlk-1 (Protein kinase domain-containing protein;Serine/threonine-protein kinase tousled-like 1)
- top-2 (DNA topoisomerase 2 top-2)
- tsp-21 (Tetraspanin-21)
- ubc-3 (UBC core domain-containing protein;UBIQUITIN_CONJUGAT_2 domain-containing protein)
- unc-37 (Transcription factor unc-37)
- unc-40 (Netrin receptor unc-40)
- unc-84 (Nuclear migration and anchoring protein unc-84)
- wdr-5.1 (WD repeat-containing protein wdr-5.1)
- wnk-1 (Serine/threonine-protein kinase WNK)
- xpo-1 (Exportin-1 C-terminal domain-containing protein;Importin N-terminal domain-containing protein)
- zeel-1 (TIR domain-containing protein)
- zen-4 (Kinesin-like protein)
- ztf-11 (Zinc finger protein ztf-11)

Set: negative regulation of small GTPase mediated signal transduction (GO:0051058)
